Organism: Arabidopsis thaliana
Source: Gene Ontology annotations
Aspect: molecular function
Evidence codes: IDA direct assay; IEA electronic annotation; IGI genetic interaction

Genes annotated directly (2):
- PRMT4A (protein arginine methyltransferase 4A): enables, IDA PMID:18660432; IGI with PRMT4B PMID:18660432; IEA
- PRMT4B (protein arginine methyltransferase 4B): enables, IDA PMID:18660432; IGI with PRMT4A PMID:18660432; IEA

GO term: histone H3R17 methyltransferase activity
Catalysis of the reaction: S-adenosyl-L-methionine + (histone H3)-arginine (position 17) = S-adenosyl-L-homocysteine + (histone H3)-N-methyl-arginine (position 17). This reaction is the addition of a methyl group to the arginine residue at position 17 of histone H3.
Identifier: GO:0035642
Synonyms: histone methylase activity (H3-R17 specific); histone methyltransferase activity (H3-R17 specific); histone-arginine N-methyltransferase activity (H3-R17 specific); histone-H3R17 methyltransferase activity
Parent terms: is a protein-arginine N-methyltransferase activity; is a histone H3 methyltransferase activity
